# FAM175B

Organism: Homo sapiens
Source: miEAA, NPInter mature

microRNAs (10):
hsa-miR-126-3p, hsa-miR-183-3p, hsa-miR-186-3p, hsa-miR-412-3p, hsa-miR-577, hsa-miR-590-3p, hsa-miR-3156-5p, hsa-miR-511-5p, hsa-miR-130b-3p, hsa-miR-197-3p
